Organism: Homo sapiens
Source: miEAA, NPInter precursor

microRNAs (1):
- hsa-mir-320a

microRNA set: UBQLN4
